Organism: Xenopus laevis
Source: Xenbase phenotype annotations

Genes whose perturbation gives this phenotype (7):
- atp4a.L (ATPase H+/K+ transporting subunit alpha L homeolog): morpholino injection PMID:25848696
- fto.L (FTO alpha-ketoglutarate dependent dioxygenase L homeolog): morpholino injection PMID:33761320
- cfap144.L (cilia and flagella associated protein 144 L homeolog): morpholino injection PMID:30279523
- atp4a.S (ATPase H+/K+ transporting subunit alpha S homeolog): morpholino injection PMID:25848696
- ints13.S (integrator complex subunit 13 S homeolog): morpholino injection PMID:36229431
- dkk1.S (dickkopf WNT signaling pathway inhibitor 1 S homeolog): mRNA injection PMID:25848696
- dkk1.L (dickkopf WNT signaling pathway inhibitor 1 L homeolog): mRNA injection PMID:25848696

Phenotype: abnormally decreased number of cilium in the multiciliated cell
The presence of a reduced number of cilium in the multiciliated cell.
Identifier: XPO:0103644
Synonyms: Reduced number of cilium in the multiciliated cell
